# C5 palsy

Organism: Homo sapiens
Source: DisGeNET, all sources
Class: Disease or Syndrome

Score below 0.1, mostly text-mined (13):
ACP3 HLA-B REG3A TSC1 TSC2 ASAP2 ADAMTS1 MRPS30 PAPOLA PDAP1 TUSC2 ASAP1 MTPAP

UMLS: C4285911
